Organism: Homo sapiens
Source: Harmonizome dataset GO Biological Process Annotations 2015
Set type: biological process

Genes (206):
ADAM8, ADORA2B, ADRA2A, ADRA2B, ADRA2C, AJUBA, ALK, AVPI1, AXIN1, BIRC7, BMP2, C1QTNF2, C5, C5AR1, CCL19, CD24, CD40, CD74, CD81, CDK1, CRIPTO, CSK, CSPG4, CXCR4, DAB2,
DAB2IP, DAXX, DBNL, DIRAS1, DIRAS2, DRD4, DUSP19, DVL2, DVL3, EDN1, EDN3, EFNA1, EGF, EGFR, ELANE, EPGN, EPHA4, ERBB2, ERCC6, EREG, ERP29, EZH2, FCER1A, FGF1, FGF10,
FGF18, FGF2, FGFR1, FLT1, FLT3, FPR1, FRS2, FZD10, FZD4, FZD5, FZD8, GAB1, GH1, GHR, GHRL, GNG3, GRM1, GRM4, HACD3, HGF, HRAS, HTR2A, HTR2B, IKBKG, IL1B,
IL1RN, ILK, INSR, IQGAP3, IRAK1, IRAK2, ITGA1, KIT, KITLG, KRAS, LPAR1, LPAR2, LPAR3, LRRK2, MADD, MAGED1, MAGI3, MAP2K1, MAP2K2, MAP2K3, MAP2K4, MAP2K5, MAP2K6, MAP2K7, MAP3K1,
MAP3K10, MAP3K11, MAP3K14, MAP3K2, MAP3K20, MAP3K21, MAP3K3, MAP3K4, MAP3K5, MAP3K6, MAP3K7, MAP3K9, MAP4K1, MAP4K2, MAP4K5, MAPK1, MAPK10, MAPK11, MAPK14, MAPK3, MAPK8IP3, MAPKAPK2, MAPKAPK3, MAPKAPK5, MDFI,
MDFIC, MEF2C, MET, MIF, MOS, MST1R, MUC20, MUL1, NEK1, NEK10, NOD1, NOD2, NOX4, NTF3, NTRK3, P2RX7, PAK1, PAK3, PDCD10, PDE5A, PDE6G, PDE6H, PDGFA, PDGFB, PDGFRB,
PIK3CB, PIK3CG, PIK3R5, PIK3R6, PKN1, PLA2G1B, PLCE1, PRKAA1, PROK1, PROK2, PSEN1, PTK2B, PTPN11, PXN, RASGRP1, RIPK1, RIPK2, RPS27A, S100A12, S1PR2, SAA1, SASH1, SBK2, SHC1, SHC2,
SOD1, SPAG9, SRC, SYK, TAB1, TAB2, TAB3, TAOK3, TENM1, TGFA, TGFB1, TGFB3, THBS1, TLR4, TLR6, TLR9, TNF, TNFRSF11A, TNFSF11, TP73, TPD52L1, TRAF2, TRAF6, UBA52, UBB,
UBC, VANGL2, VEGFA, WNT5A, WNT7B, ZEB2

Gene list: positive regulation of map kinase activity
Any process that activates or increases the frequency, rate or extent of MAP kinase activity. (Gene Ontology, GO_0043406)
Link: http://amigo.geneontology.org/amigo/term/GO:0043406
